negative regulation of protein catabolic process
Gallus gallus, Gene Ontology annotations

Any process that stops, prevents or reduces the frequency, rate or extent of protein catabolic process.

Identifier: GO:0042177
Synonyms: down regulation of cellular protein breakdown; down regulation of cellular protein catabolic process; down regulation of cellular protein catabolism; down regulation of cellular protein degradation; down regulation of protein catabolic process; down-regulation of cellular protein breakdown
Parent terms: is a negative regulation of catabolic process; is a regulation of protein catabolic process; is a negative regulation of protein metabolic process
Regulates: negatively regulates protein catabolic process
Child terms with annotated genes: negative regulation of low-density lipoprotein particle receptor catabolic process (1); negative regulation of membrane protein ectodomain proteolysis (5); negative regulation of proteasomal protein catabolic process (25); negative regulation of protein catabolic process in the vacuole (2); negative regulation of chaperone-mediated autophagy (1); negative regulation of ubiquitin-dependent protein catabolic process (27)
Aspect: biological process
Evidence codes: IBA biological aspect of ancestor; IEA electronic annotation; ISS sequence or structural similarity

Genes annotated directly (2):
- AZIN1 (antizyme inhibitor 1): involved in, IBA; IEA
- MAD2L2 (mitotic arrest deficient 2 like 2): involved in, ISS

Genes annotated directly: involved in, IEA (15):
A0A8V0XYT9, CDK5RAP3, DAB2IP, EGFR, MAD2L1, NELL1, NOS2, NQO1, PARK7, PHF20L1, RIC1, RILP, SF3B3, SIRT2, UFSP2

Further genes annotated to more specific terms (40):
- AQP11 (aquaporin 11)
- BAG5 (BAG cochaperone 5)
- CSNK2A2 (casein kinase 2 alpha 2)
- CTSA (cathepsin A)
- DDRGK1 (DDRGK domain containing 1)
- FURIN (furin, paired basic amino acid cleaving enzyme)
- GIPC1 (GIPC PDZ domain containing family member 1)
- GLTSCR2 (glioma tumor suppressor candidate region gene 2)
- HIPK2 (homeodomain interacting protein kinase 2)
- HSP90AB1 (heat shock protein 90 alpha family class B member 1)
- IL10 (interleukin 10)
- KAT2A (lysine acetyltransferase 2A)
- KAT2B (lysine acetyltransferase 2B)
- KLHL40 (kelch like family member 40)
- MAP1A (microtubule associated protein 1A)
- N4BP1 (NEDD4 binding protein 1)
- OGT (O-linked N-acetylglucosamine (GlcNAc) transferase)
- OPHN1 (oligophrenin 1)
- PSEN1 (presenilin 1)
- PSME3IP1 (proteasome activator subunit 3 interacting protein 1)
- PTPN3 (protein tyrosine phosphatase, non-receptor type 3)
- RPL23 (ribosomal protein L23)
- RPL5 (ribosomal protein L5)
- RPS7 (ribosomal protein S7)
- STYX (serine/threonine/tyrosine interacting protein)
- TAF9 (TATA-box binding protein associated factor 9)
- TIMP2 (TIMP metallopeptidase inhibitor 2)
- TIMP3 (TIMP metallopeptidase inhibitor 3)
- TIMP4 (TIMP metallopeptidase inhibitor 4)
- TLK2 (tousled-like kinase 2)
- TTC36 (tetratricopeptide repeat domain 36)
- UBXN2A (UBX domain protein 2A)
- USP14 (ubiquitin specific peptidase 14)
- USP25 (ubiquitin specific peptidase 25)
- USP38 (ubiquitin specific peptidase 38)
- USP5 (ubiquitin specific peptidase 5)
- USP8 (ubiquitin specific peptidase 8)
- VPS35 (VPS35 retromer complex component)
- WAC (WW domain containing adaptor with coiled-coil)
- WDR20 (WD repeat domain 20)
